chromaffin granule membrane
Rattus norvegicus, Gene Ontology annotations

The lipid bilayer surrounding a chromaffin granule, a specialized secretory vesicle found in the cells of adrenal glands and various other organs, which is concerned with the synthesis, storage, metabolism, and secretion of epinephrine and norepinephrine.

Identifier: GO:0042584
Parent terms: is a secretory granule membrane; part of chromaffin granule
Aspect: cellular component
Evidence codes: IEA electronic annotation; ISO sequence orthology

Genes annotated directly (4):
- Cyb561 (cytochrome b-561): located in, IEA; ISO
- Anxa7 (annexin A7): colocalizes with, IEA | located in, ISO
- Slc17a9 (solute carrier family 17 member 9): located in, IEA; ISO
- Sri (sorcin): located in, ISO

Genes annotated directly: located in, IEA (4):
- Syt2 (synaptotagmin 2)
- Dbh (dopamine beta-hydroxylase)
- Dnajc5 (DnaJ heat shock protein family (Hsp40) member C5)
- Syt1 (synaptotagmin 1)
